KLF13 (human)
Homo sapiens, Enrichr library TRANSFAC and JASPAR PWMs

Set type: genes with a predicted binding motif of a transcription factor near the promoter
Resource: http://jaspar.genereg.net/html/DOWNLOAD/

Genes (1453):
A1BG AAAS AADAC AAMDC AANAT ABAT ABCA2 ABCD1 ABR ACADS ACAP1 ACBD5 ACE ACOT7 ACP5 ACSL3 ACSS2 ACTB ACTMAP ADAM12 ADAM8 ADAMTS10 ADCK5 ADCY2 ADGRB1
ADGRF1 ADGRG4 ADIRF ADISSP ADNP2 ADORA2A AFAP1L2 AFDN AFG2A AFMID AGA AIFM3 AIRE AK4 AK8 AKT1S1 ALDH18A1 ALDH4A1 ALG1 ALG14 ALS2CL AMH AMN AMOT AMPD2
ANAPC1 ANGPTL2 ANGPTL7 ANKRD44 ANKRD9 ANLN ANXA6 AP2S1 AP3B2 APOBEC3H APOC2 APOL4 AQP4 AQP6 ARFGAP3 ARHGAP23 ARHGAP31 ARHGAP40 ARHGEF26 ARL10 ARMCX3 ARRB1 ARRB2 ARRDC2 ARX
ASB7 ASH2L ASPHD2 ASTN2 ASXL3 ATP1B4 ATP2B2 ATP2B4 ATP5MGL ATPAF2 ATXN7L1 ATXN7L3 AWAT1 B4GALT2 B4GALT4 B9D1 BACC1 BAGE BAGE2 BAGE3 BAGE5 BANP BARX1 BAZ2A BCAP31
BCAR1 BCKDHA BCL3 BCL6B BCR BDNF BHLHE40 BICDL2 BIRC3 BLTP3B BMF BMP7 BMS1 BROX BSCL2 BSDC1 BTBD19 BTF3L4 C11orf21 C15orf32 C17orf100 C19orf33 C1orf94 C1QC C1QL4
C1QTNF8 C1QTNF9 C20orf144 C2CD3 C2orf81 C3orf18 C3orf52 C3orf70 C9 CA7 CA9 CABP1 CABP4 CABP5 CACHD1 CACNA1A CACNA1D CACNA1S CACNG4 CALCA CALHM1 CALML4 CAMSAP2 CAMTA1 CAMTA2
CAPN5 CASP8AP2 CASP9 CAST CAV3 CBS CBX1 CBX3 CBX8 CCDC102B CCDC124 CCDC184 CCDC185 CCDC71L CCDC85B CCL1 CCL25 CCN3 CD164L2 CD1E CD276 CD33 CD3G CD44 CD79B
CD8A CD9 CDA CDC25B CDC37L1 CDCA2 CDCP2 CDH13 CDH15 CDHR5 CDK3 CDK4 CDK5RAP3 CDK6 CEACAM7 CEL CELF6 CELSR2 CELSR3 CEMIP CENPI CEP57 CEP68 CERS4 CFAP410
CFD CFTR CGB8 CHAT CHD5 CHMP6 CHRAC1 CHRM1 CHRND CHST1 CHST5 CHTOP CIMAP2 CIZ1 CKAP2L CKS1B CLASRP CLCN4 CLDN14 CLDN4 CLDND2 CLIC3 CLIP2 CLIP4 CLMP
CLSTN1 CLUH CNFN CNOT12 CNPY2 CNTNAP4 COASY COBL COL12A1 COL16A1 COL20A1 COL5A3 COL8A1 COL9A3 COMP CORO2B CPAMD8 CPEB1 CPN2 CPNE8 CPT1C CR1 CRABP2 CRB2 CREB3L3
CRIP2 CRP CRTC1 CRTC2 CRYAB CSAG1 CSH1 CSH2 CSHL1 CSMD2 CSNK1E CSNK2A1 CSNK2B CSRP2 CST3 CSTB CSTF1 CTCF CTCFL CTDSP1 CTIF CTNNA1 CTNND2 CTSW CTXN1
CUTA CUZD1 CX3CL1 CX3CR1 CXCL1 CXCL12 CXCL17 CXCR4 CYB5R3 CYP27C1 CYP2A7 CYP2F1 CYP4F11 CYP4F2 CYP4F22 DBH DBN1 DBX2 DCAF12L2 DCN DCTN1 DCUN1D3 DDC DDIAS DDR1
DDRGK1 DEF6 DENND1A DENND4A DGAT2 DGCR6L DGKZ DHRS4L2 DHRSX DHX58 DIP2A DIRAS1 DISP3 DKK1 DLG3 DLGAP4 DMAC2 DMKN DMPK DMTN DNAH8 DNAJB13 DNAJB2 DNAJB3P DNAJC14
DNAJC16 DNAJC5G DNALI1 DNASE1L2 DNMT3L DPF1 DPH1 DPP10 DPP3 DPYSL3 DRC3 DUOX1 DUSP13B DUSP8 DUX4L2 DUX4L3 DUX4L4 DUX4L5 DUX4L6 DUX4L7 DUX4L8 DYNLT1 DYNLT4 DYSF ECE2
ECM1 EEPD1 EFNA4 EFNB3 EGFLAM EGR3 EHBP1L1 EIF2B4 EIF4A1 EIF4EBP1 EIF4G3 EIPR1 ELF3 ELMO3 ELMOD2 EMC9 EMILIN2 ENG EOLA1 EPDR1 EPHA10 EPHX1 EPPK1 EPS8L1 EPX
EQTN ERCC1 ESCO2 ESRRG ETFB ETS1 EVC EVC2 EVPL EXOC3-AS1 EXOC3L1 EXOC3L4 EXOSC5 EXOSC6 EXTL1 F10 F8A1 FAAP20 FAM107A FAM110A FAM131A FAM153B FAM167B FAM178B FAM222A
FAM24B FAM43A FAM89B FAM9B FARSA FBF1 FBN3 FBXL6 FBXL8 FBXO24 FBXO5 FBXO6 FCAR FCGBP FCGR3A FCGR3B FCHSD1 FECH FEV FFAR1 FGF8 FHOD1 FIBP FKBP10 FKBP11
FKBP1B FKBP7 FLVCR2 FOXE3 FOXH1 FOXL1 FOXO1 FOXO4 FOXP4 FPR2 FREY1 FTSJ1 FYCO1 FYN FZD10 GABRB3 GABRG1 GABRP GADD45G GALK1 GALNT15 GALNT8 GALNT9 GALT GANAB
GARIN1A GATA1 GATD1 GBA1 GBA2 GCGR GCLM GGN GH2 GHRL GINS3 GIPC1 GJB1 GJB4 GLG1 GLI2 GLI3 GLP1R GMPPB GNAL GNRH2 GORASP2 GPAA1 GPANK1 GPC1
GPD2 GPIHBP1 GPR132 GPR152 GPR157 GPR173 GPR179 GPR62 GRAMD2A GRAMD4 GRB7 GRIK5 GRK2 GRK6 GRM6 GSC GSDMD GSG1L GSK3B GSTA3 GSTM2 GSTM3 GSTO1 GTF3C2 GTPBP10
H1-5 H2AZ1 HAPLN1 HAUS7 HBA1 HCN4 HDAC1 HDAC9 HDDC3 HECW2 HEMK1 HEPHL1 HES2 HES7 HGH1 HHATL HIBADH HKDC1 HLA-DMB HMOX2 HNF4A HOXB7 HOXC9 HPCAL4 HRH3
HSD11B2 HSPB2 HTRA2 HUS1 HVCN1 HYAL4 HYCC1 IBA57 ICA1 ICAM3 ICAM4 IDS IFITM5 IFT25 IFT88 IGF2 IGF2BP1 IGF2BP2 IGSF9 IKBIP IKZF1 IL11RA IL12B IL12RB1 IL22RA2
IL27RA IL33R IL4I1 INAFM1 INKA2 INMT INPP5D INTS9 IQCC IQCF5 IQCN IQGAP3 IRF3 ISCA2 ISOC2 IST1 ITGA10 ITGB2 ITIH3 ITIH4 ITM2C ITPR3 JAK2 JAKMIP1 JPT1
JRK KANK2 KAT6B KCNA5 KCNC2 KCND1 KCNH2 KCNH8 KCNIP2 KCNIP3 KCNK6 KCNK7 KCNMB1 KCNMB3 KCNN1 KCNQ1 KCNV1 KCP KCTD12 KIAA0319L KIAA0930 KIF21B KIF3A KIT KIZ
KLF8 KLHDC1 KLHDC3 KLHDC8B KLHL10 KLHL13 KLHL22 KLHL29 KLK11 KLK13 KLK5 KLK7 KLK8 KNG1 KPRP KREMEN1 KREMEN2 KRIT1 KRT12 KRT13 KRT14 KRT17 KRT71 KRT78 KRT79
KRT83 KRT9 KSR2 LAIR2 LAMA5 LAMB2 LAMB3 LAMTOR1 LAP3 LBH LCE6A LCN12 LCNL1 LDB1 LDB3 LENG8 LEPR LETM1 LFNG LGALS12 LGALS4 LGALS7 LGALS7B LGALS9 LIG1
LIG4 LIM2 LIME1 LINC01565 LINC02902 LINC02908 LINC03040 LINGO3 LINS1 LIPM LLGL1 LMAN2 LMBRD1 LMF2 LMLN LMNA LMO3 LNX2 LOC645781 LONP1 LOXL3 LPAR5 LRP5L LRPPRC LRRC20
LRRC25 LRRC26 LRRC37B LRRC4B LRRN2 LSM5 LSP1 LSS LTAP1 LTB4R LTBP3 LY6D LYPD2 LYPD6B LZTS2 MAB21L2 MACROD2 MACROH2A1 MADCAM1 MADD MAF MAFF MAGEA1 MAGEA4 MAGEC3
MALT1 MAMDC2 MAMDC4 MAMLD1 MAOA MAP1LC3B2 MAP2K3 MAP3K3 MAPK12 MAPK8IP1 MAPKAPK2 MARK4 MARVELD3 MB MBD1 MBL2 MBLAC1 MBOAT4 MBOAT7 MBP MCAM MED29 MED31 MEGF10 MEIS3
MEOX1 MEPCE METTL17 METTL25B MFNG MFRP MGAT1 MGAT2 MICALL1 MICOS13 MIGA2 MIMS2 MIOX MISP MKNK2 MLC1 MLF2 MLLT11 MMD2 MMEL1 MMGT1 MMP11 MMP17 MMP19 MMP28
MNT MOB2 MOB3C MOCS1 MOGAT3 MON2 MPIG6B MREG MRM2 MROH7 MRPL38 MRPL41 MRPL58 MRPS15 MS4A12 MSRB2 MST1R MT1A MX2 MXD1 MXI1 MXRA8 MYADM MYBPH MYC
MYD88 MYEOV MYH10 MYH9 MYL10 MYL9 MYMK MYO1C MYO1G MYPOP MZB1 NADSYN1 NALF2 NAPSA NAT14 NBPF15 NCDN NCOR2 NCS1 NCSTN NECAB2 NECTIN4 NEDD4L NEDD8-MDP1 NEU4
NEUROD2 NFKBIB NFU1 NGEF NGRN NHERF2 NHLH1 NHLRC4 NICOL1 NIPSNAP1 NKX2-2 NLRP1 NLRP10 NLRP12 NLRP8 NMNAT2 NODAL NOG NOL12 NOL3 NOP2 NOX4 NOX5 NPAS2 NPAS4
NPC1L1 NPHP3 NPTXR NR4A3 NRXN2 NSFL1C NSUN2 NT5DC3 NT5M NTAQ1 NTMT1 NTN4 NTRK1 NTRK3 NUDT10 NUDT11 NUDT14 NUDT16L1 NUMBL NUP62 NUPR1 NUTF2 NXN NXNL2 NXT1
OAT ODAPH OIT3 OLA1 OPN1MW2 OPTC OR10H2 OR10W1 ORC4 OSBPL9 OTOF OTX2 OXCT2 OXT P2RX1 P2RX3 P2RY6 P3H3 P4HA2 PA2G4 PABPN1L PACC1 PAGR1 PAK6-AS1 PAMR1
PAPLN PAQR4 PARP10 PARVG PASD1 PAX6 PAX8 PCBP4 PCGF3 PCIF1 PCNA PCSK1 PCSK7 PCYOX1 PDCD10 PDCD4 PDCD5 PDE4A PDE4C PDILT PDLIM2 PDXP PEPD PER1 PEX10
PEX16 PGC PGCKA1 PGD PGGHG PGLYRP2 PHGDH PHLDB1 PHTF2 PHYHD1 PIGQ PIGS PIGX PIK3IP1 PIK3R5 PIMREG PIP5KL1 PITPNM1 PITRM1 PKLR PKM PLA2G2D PLA2G4B PLCH2 PLEC
PLEKHA3 PLEKHG4B PLEKHG6 PLEKHG7 PLPP7 PLPPR1 PLSCR3 PMP22 PNCK PNKP PNMA5 PNPLA6 PNPLA7 PODNL1 POGK POLD1 POLE POLR1D POLR2L POTED POTEG POTEH POTEM PPIG PPIL1
PPM1A PPM1M PPP1R16A PPP1R18 PPP1R1B PPP1R9B PPP2R2C PPP2R5D PQBP1 PRAMEF20 PRDM1 PRDM15 PRELID2 PRG3 PRICKLE3 PRKAG1 PRKAR1B PRKCH PRKCZ PRKD2 PRKG1 PRM1 PRMT2 PRPH PRR15L
PRR34 PRR35 PRRX2 PRSS21 PRSS36 PRTFDC1 PSCA PSD2 PSEN1 PSMB5 PSME2 PSORS1C1 PSTPIP1 PTAFR PTCHD1 PTCHD4 PTGDS PTGER1 PTGER3 PTGES2 PTGIS PTH2 PTMS PTPDC1 PTPMT1
PTPN18 PTPN23 PTPN7 PUS3 PYDC1 PYM1 R3HDM1 RAB15 RAB30 RAB43 RAB5B RABEP2 RABGGTA RABGGTB RAC2 RADIL RALY RANBP1 RAP1GAP RAP2B RAPGEF3 RAPGEF4 RARA RASA1 RASEF
RASGEF1B RASGEF1C RASGRP2 RASL10B RASL11A RASSF1 RASSF3 RAVER2 RBFOX3 RCC2 RCOR2 RDH14 RDH8 REG1B RELCH RELL1 RFPL2 RFX1 RGL3 RGS11 RGS3 RHBDD3 RHBDF2 RHOD RHOT2
RHOXF1 RHOXF2B RIMS3 RING1 RIPOR1 RNASE1 RND2 RNF123 RNF125 RNF31 ROGDI ROR2 RORA RPL11 RPS19BP1 RPS21 RPS4X RPSA RPTOR RPUSD3 RRP1B RSPH6A RTL8A RTN1 RTN2
RTN4 RUMY2 RUMY4 RUNDC3A RUNX1T1 RUSC1-AS1 RUSC2 S100A1 S100A13 S100A16 S100A4 S100A5 S100A6 SAG SAMD11 SAMD9 SAXO1 SAXO4 SBK1 SBNO2 SBSN SCAMP3 SCAMP5 SCARA3 SCCPDH
SCGB2A1 SCYL3 SDC3 SELENBP1 SEMA7A SERPINI1 SERTAD3 SETD1B SETD6 SF1 SFRP1 SGCE SGPL1 SH2D3A SH2D3C SH2D4B SH3BGRL3 SH3BP2 SH3GLB2 SHANK1 SHFL SHROOM1 SIL1 SIPA1 SIX1
SIX5 SKA2 SKIC8 SKIL SLC11A2 SLC12A5 SLC12A8 SLC16A3 SLC16A4 SLC17A7 SLC18A3 SLC25A22 SLC28A3 SLC29A4 SLC2A4 SLC2A4RG SLC2A5 SLC35A3 SLC40A1 SLC41A3 SLC43A2 SLC45A3 SLC46A2 SLC4A2 SLC66A1
SLC66A1LP SLC67A1 SLC6A1 SLC6A8 SLC75A1 SLC8A3 SLC9A5 SLC9A6 SLCO2A1 SLCO2B1 SLURP1 SMAD2 SMAD3 SMAP2 SMARCA1 SMG1 SNAPC2 SNCA SNIP1 SNRNP40 SNRPA SNX15 SNX32 SNX8 SOCS5
SOHLH1 SON SORCS1 SOX10 SOX11 SOX13 SOX15 SOX8 SP140 SP4 SPATA12 SPATA13 SPATA2L SPATA31E1 SPATA31J1 SPATA32 SPATC1L SPECC1 SPESP1 SPHK2 SPI1 SPINT1 SPMAP2 SPN SPNS1
SPOCD1 SPRED3 SPRY4 SPTSSA SQOR SRCIN1 SRMS SRP9 SRRM4 SS18 SSX2B SSX4 SSX4B STAC2 STARD7 STAT2 STAT6 STH STMN3 STX12 STX1B SUFU SULT1A1 SULT1A3 SULT1A4
SUN2 SURF1 SUSD2 SUV39H2 SV2B SYCP2 SYF2 SYN1 SYNC SYNCRIP SYNGR1 SYS1 SYT15 SYT17 SYTL2 SZT2 TACC2 TACC3 TAF1 TAFA5 TAGLN TAGLN2 TAL1 TAMALIN TAPBP
TAPBPL TARBP2 TATDN2 TBKBP1 TC2N TCAF2 TCAP TCEA2 TCF3 TDP1 TEDC1 TEKT4 TEKTIP1 TEPSIN TESPA1 TFAP2A TFDP2 TFR2 TGFB1 TGIF1 TGM1 THAP4 THOC5 THRA THUMPD1
TIE1 TIGD7 TIMELESS TIMM13 TINAGL1 TIRAP TKFC TLCD2 TLE4 TLE6 TLR9 TM4SF18 TM6SF2 TMC8 TMCC1 TMED7 TMEFF2 TMEM134 TMEM175 TMEM176B TMEM37 TMEM80 TMEM91 TMEM97 TMEM98
TNFRSF10C TNFRSF8 TNIK TNS2 TOR4A TP53INP2 TP73 TPCN2 TPD52L2 TPD52L3 TPO TPT1 TRAIP TRAPPC2L TRDMT1 TRIM25 TRIM33 TRIM67 TRIOBP TRNP1 TRPC3 TRPT1 TRPV2 TRPV4 TRPV6
TSC1 TSC2 TSEN34 TSHZ3 TSPAN17 TSPAN4 TSPO2 TTC29 TTC7A TTC7B TTC9 TTLL10 TTLL12 TUBB3 TUBB4A TUBGCP6 TUT4 TUT7 TVP23A TXNDC17 TXNL4A UBA52 UBAP2 UBASH3A UBE2D4
UBE2V1 UBE3B UBTF UBXN6 UCKL1 UEVLD UGT3A1 UMODL1 UNC13B UNC45B UNC5CL UNC93B1 UROC1 USP2 USP3 USP6 UTP4 VAC14 VASP VAX1 VEGFA VEGFB VEPH1 VKORC1L1 VPS9D1
VRTN VSIG2 VWA1 VWA5B1 VWC2 WARS1 WBP4 WDR12 WDR24 WDR38 WDR62 WDR86 WFDC1 WFDC2 WHAMM WHRN WIZ WNK4 WNT10A WNT16 WNT2 WNT2B WNT7A WRNIP1 WT1
WWC3 WWP2 WWTR1 XIRP1 XKR4 XPNPEP3 XPO1 YIF1A YIF1B YWHAB YWHAH YWHAQ ZBED1 ZBTB12 ZBTB7A ZBTB7B ZBTB7C ZDHHC12 ZDHHC6 ZFAT ZFYVE27 ZFYVE28 ZKSCAN1 ZKSCAN5 ZMAT2
ZNF142 ZNF22 ZNF256 ZNF28 ZNF318 ZNF32 ZNF34 ZNF365 ZNF444 ZNF462 ZNF467 ZNF468 ZNF48 ZNF513 ZNF517 ZNF524 ZNF558 ZNF566 ZNF579 ZNF587 ZNF593 ZNF616 ZNF7 ZNF706 ZNF839
ZNF843 ZNF865 ZNRF1
